Set: kidney
Species: Homo sapiens
Database: Harmonizome dataset Phosphosite Textmining Biological Term Annotations
Description: 1: One of a pair of vertebrate organs situated in the body cavity near the spinal column that excrete waste products of metabolism, in humans are bean-shaped organs about 4 1/2 inches (11 1/2 centimeters) long lying behind the peritoneum in a mass of fatty tissue, and consist chiefly of nephrons by which urine is secreted, collected, and discharged into a main cavity whence it is conveyed by the ureter to the bladder. 2: Any of various excretory organs of invertebrate animals. (BRENDA Tissue and Enzyme Source Ontology, BTO_0000671)
Set type: biological term
Association: protein-biological term associations by occurrence of biological term in abstracts of publications describing phosphosite on protein
Measurement: association by text-mining

Genes (414):
ARHGEF2, APLP2, GTF2I, OPRD1, BCL2, PRKCD, SPTAN1, APC, DYNC1I2, TNNI3, SNAP25, SGK3, EYA3, BCKDK, EGFR, FANCA, GNAZ, PML, NFAT5, TP53, PTGIR, PTH1R, NEDD4, CACNA1D, KCNJ13,
ACADVL, PRKCZ, PIKFYVE, PARD3, P2RX7, OPRM1, JAK2, APP, CLCN3, SLC4A3, ACACA, KIRREL1, NFKBIA, CACNA1C, GLIS2, HTR2A, HCN2, CAMK4, IRAK4, DNM1, NPY1R, PLCG1, CANX, MC4R, DAPK3,
TRPV1, PTPRA, COL4A3, BEX1, SLC6A3, SSTR3, CREB1, PRLR, TAB3, SHC1, ABCC9, CRHR1, ADD1, ADD2, MINK1, CDK1, NR1H4, RRAS, GRK2, GSK3B, GRIA4, BCAM, NFKB2, DES, STK39,
PSEN2, PTK2, BCKDHA, EZR, SLC9A3, PSEN1, TRPV4, UBTF, RPA2, BEST1, ARHGEF7, YAP1, SIAH1, KCNMA1, GNAQ, TPT1, DYNLT1, UBXN1, ELK1, ADAM22, RPS6, GRIA2, PAK5, PAK6, BCL6,
LGALS3, RET, ARRB1, RHBG, NOXA1, EPOR, RALGAPA2, PDE6G, BTK, PTPN11, AICDA, RPS6KA1, EIF4E, TAB2, PLSCR1, NFE2L2, SLC4A4, RPS6KB1, ATF1, SIRPA, CXCR4, ATP7A, MYL12B, TGFBR2, STXBP1,
MAP3K1, IKBKB, TIRAP, PSMC5, IFNAR1, NOS2, ATF2, GABRB1, MAPK8, CENPA, LRP1, ANKRD6, SLC12A1, CAV2, PTEN, H3C1, BAX, NOS3, MAPK14, EIF4EBP1, NHERF4, ADCY2, LRP6, RHOA, PAK2,
PPP2CA, PDE4D, CASR, GIT1, CLIC5, HNRNPK, SCNN1B, MAP3K8, WEE1, RB1, MAPK7, PDCL, CAV1, TUBB2B, SLC4A1, DDR1, PLD2, PFKFB2, SMAD2, MYB, ACO1, CTPS1, ESPL1, CA9, MAP2K2,
VDR, CFTR, TUBB4B, MAP2K1, MAPK1, PFKFB3, RUNX2, AVPR2, INSR, CAD, FXYD1, SCN8A, VASP, STAT5A, H2AX, GRIK2, SLC8A1, SERPINA1, AGTR1, WNK4, MET, ADAM17, KCNA3, DOK2, NPHP1,
DGKA, KCNJ1, PAK1, GLRB, MEP1B, RANGAP1, TRPC5, SGK1, STK24, KCNIP3, PLEKHG5, BAIAP2, CSF1R, IRAK1, MYC, BECN1, GORASP1, RACK1, NOS1, GABRB3, KCNJ11, KAT5, RPS6KA3, TWIST1, RAF1,
NFATC2, MAX, LLGL1, PPP1R14D, KRT6C, KCNE1, DCLRE1C, GRK1, SLK, CACNA1H, MKNK1, TUBB3, PRKAA1, SLC6A6, APPL1, STK11, CHEK1, PTPN1, TSC2, TPD52, SCN5A, NEDD4L, YWHAZ, CAMKK1, MARCKS,
CACNA1B, TRPC3, LMNA, CTNNB1, KDR, PKD2, RAB24, RDX, TAB1, FOXO3, CAMK2A, MAPK3, AQP5, DMTN, PKD1, PTK6, NHERF1, HSPB1, MTOR, EIF2B5, DNAJC5, SLC12A2, TRPM6, PXN, NR5A1,
AQP2, CLDN7, GRK7, PIN1, GRIA1, MAP3K3, PTK2B, GRIN2B, CD1D, TRPV5, GPSM2, NPR1, GSK3A, FOXO1, SPHK1, SMAD3, NR4A1, TRPC6, IRAK1BP1, KCNA2, STAT1, SGK2, FCRL3, CLDN16, SIK1,
TBXA2R, RPS3, HERC2, WWTR1, PECAM1, TRPM8, DAZAP1, ABCA1, SDC1, ATP1A1, LPIN1, CDCP1, AQP1, MAPKAPK2, SH3RF1, ILK, MSN, ATP6V1A, FYN, ADRB2, STAT3, TUBB, RELA, KCNK2, CARHSP1,
NCOA2, HCN4, PIGR, GRIN1, P2RY1, ARHGDIA, ATM, LATS1, HTR1A, KRT8, FECH, THOP1, SLC12A3, PRKN, PTPN6, CEACAM1, WNK1, PPARA, OCLN, EPHB2, OXSR1, RAP1GAP, DAPK1, H2BC3, ELK4,
AKT2, EPHA2, NPHS1, PRH2, GJA1, ATXN3, RAB11FIP2, AR, SRC, AKT1, IRS1, PRKAA2, YWHAQ, MAP3K7, LAIR1, EPHA3, CKAP2, FANCE, CCNE1, PRKD1, REL, COMT, MCOLN1, FLT3, PIK3R3,
MDM2, BAD, RASGRF1, MAPT, VIL1, LRRK2, EIF4G1, GUCY2C, SNCA, SNCB, GRK5, AQP4, TLR4, SLC9A1, CRK, HCK, CDKN1B, VHL, FBP1, FSCN1, TUBB4A, ADCY6, SDC4, SLC6A12, AFF1,
MOB1B, RXRA, PTPN2, ICAM1, TOM1L1, TLR8, KCNK18, ERBB2, BMP15, JUN, RYR2, GATA1, KCNJ8, PDCD4
